Organism: Homo sapiens
Source: TFLink, small- and large-scale evidence (part 1 of 2)

Targets (5552):
AAAS, AAGAB, AAK1, AAMDC, AAMP, AANAT, AAR2, AARSD1, AATF, ABCB9, ABCC1, ABCC11, ABCD1, ABCD4, ABCF1, ABCG5, ABHD11, ABHD13, ABHD16A, ABHD17A, ABHD17B, ABHD17C, ABHD18, ABHD2, ABHD8,
ABITRAM, ABR, ABRAXAS2, ABT1, ACAA1, ACACA, ACAD10, ACAD11, ACAP2, ACAP3, ACAT2, ACBD3, ACBD5, ACBD6, ACCS, ACER2, ACLY, ACO2, ACOT13, ACOT7, ACOT8, ACOX2, ACOX3, ACP2, ACRBP,
ACSBG2, ACSF3, ACSL4, ACSM3, ACSS2, ACTB, ACTG1, ACTL6A, ACTL6B, ACTL8, ACTMAP, ACTN1, ACTR2, ACTR6, ACVR1, ACVR1B, ACVR2A, ACYP2, ADAM17, ADAM19, ADAM29, ADAP1, ADAP2, ADAT1, ADAT2,
ADD1, ADD3, ADGRA2, ADGRB3, ADGRE3, ADGRE5, ADGRG1, ADGRG3, ADGRL1, ADH5, ADIPOR1, ADNP, ADNP2, ADO, ADORA2A, ADPRHL1, ADPRM, ADPRS, ADRA1A, ADRM1, ADSL, ADSS1, ADSS2, AFG1L, AFG2A,
AFG2B, AFTPH, AGBL5, AGER, AGGF1, AGK, AGO3, AGPAT1, AGPAT2, AGPAT4, AGPAT5, AGXT, AHCTF1, AHCYL2, AHDC1, AHI1, AHSA1, AHSA2P, AIDA, AIFM1, AIMP1, AIMP2, AIRIM, AJUBA, AK2,
AK6, AKAP10, AKAP17A, AKAP7, AKAP8, AKIRIN2, AKR1A1, AKR1C1, AKR1E2, AKT1S1, AKT2, AKTIP, ALDH1B1, ALDH3A2, ALDOA, ALG1, ALG10, ALG10B, ALG11, ALG12, ALG13, ALG14, ALG3, ALG5, ALG6,
ALKBH1, ALKBH2, ALKBH3, ALKBH4, ALKBH6, ALOX5AP, ALOXE3, ALPK1, ALPL, ALYREF, AMD1, AMDHD1, AMDHD2, AMMECR1, AMN1, AMPD2, ANAPC11, ANAPC13, ANAPC15, ANAPC2, ANAPC4, ANAPC5, ANG, ANGEL1, ANGPTL4,
ANK1, ANKAR, ANKEF1, ANKFY1, ANKHD1, ANKHD1-EIF4EBP3, ANKIB1, ANKLE2, ANKMY1, ANKRA2, ANKRD12, ANKRD13B, ANKRD13C, ANKRD13C-DT, ANKRD13D, ANKRD16, ANKRD17, ANKRD24, ANKRD34A, ANKRD37, ANKRD40, ANKRD42, ANKRD44, ANKRD54, ANKS1A,
ANKS3, ANKS6, ANO10, ANO7, ANO8, ANPEP, ANTKMT, ANTXR1, ANXA11, ANXA3, ANXA4, ANXA5, ANXA6, AOPEP, AOX1, AP1AR, AP1B1, AP1G1, AP1M1, AP1S1, AP1S2, AP2A1, AP2B1, AP2M1, AP2S1,
AP3B2, AP3D1, AP3M2, AP3S1, AP3S2, AP4B1, AP4E1, AP4M1, AP5M1, AP5Z1, APAF1, APBA3, APBB1, APBB2, APBB3, APEH, APH1A, APLP1, APLP2, APMAP, APOBEC3D, APOM, APPL2, APRT, APTX,
AQP1, AQR, ARAF, ARAP1, ARB2A, AREL1, ARF1, ARF3, ARF4, ARF5, ARF6, ARFGAP1, ARFGEF2, ARFIP1, ARFIP2, ARFRP1, ARHGAP1, ARHGAP11B, ARHGAP22, ARHGAP25, ARHGAP30, ARHGAP4, ARHGAP42, ARHGAP45, ARHGAP5,
ARHGAP6, ARHGDIA, ARHGDIB, ARHGEF1, ARHGEF12, ARHGEF18, ARHGEF37, ARHGEF39, ARHGEF40, ARHGEF7, ARID1A, ARID2, ARID3B, ARID4A, ARID4B, ARIH2, ARK2N, ARL1, ARL14EP, ARL16, ARL2BP, ARL5B, ARL6, ARL6IP4, ARMC1,
ARMC5, ARMC7, ARMC8, ARMH1, ARMH3, ARMH4, ARPC1A, ARPC2, ARPC3, ARPC4, ARPC4-TTLL3, ARPC5, ARPC5L, ARPP19, ARSA, ARSG, ARV1, ARVCF, ASAH1, ASAH2B, ASAP2, ASAP3, ASB1, ASB13, ASB18,
ASB3, ASB5, ASB6, ASB8, ASCC2, ASF1B, ASH1L, ASIC1, ASIC4, ASPHD2, ASPSCR1, ASTE1, ASXL1, ASXL2, ATAD1, ATAD2, ATAD2B, ATAD3A, ATAD3B, ATAT1, ATE1, ATF1, ATF3, ATF4, ATF6,
ATF6B, ATF7, ATF7-NPFF, ATF7IP2, ATG101, ATG12, ATG13, ATG14, ATG16L1, ATG3, ATG4A, ATG4B, ATG4C, ATG5, ATG7, ATL1, ATL2, ATM, ATN1, ATOSA, ATP11A, ATP11B, ATP13A1, ATP13A4, ATP1A1,
ATP1B1, ATP2B4, ATP2C1, ATP5F1A, ATP5F1B, ATP5F1C, ATP5F1E, ATP5MC3, ATP5ME, ATP5MG, ATP5MJ, ATP5MK, ATP5PD, ATP5PF, ATP6AP2, ATP6V0A2, ATP6V1A, ATP6V1D, ATP6V1E1, ATP6V1G2, ATP6V1G2-DDX39B, ATP6V1H, ATP7A, ATP7B, ATP8A1,
ATP9A, ATPAF1, ATPSCKMT, ATR, ATRAID, ATXN10, ATXN2, ATXN2L, ATXN7L2, ATXN7L3B, AUP1, AURKAIP1, AURKC, AUTS2, AVIL, AXDND1, AZI2, AZIN1, AZU1, B3GALT4, B3GALT6, B3GAT3, B3GLCT, B3GNT5, B4GALNT3,
B4GALT7, B4GAT1, B9D1, BABAM1, BACE2, BAD, BAG1, BAG3, BAG4, BAG5, BAG6, BAHCC1, BAK1, BANF1, BANP, BAP18, BARHL1, BATF2, BBIP1, BBLN, BBS1, BBS10, BBS12, BBS4, BCAM,
BCAP31, BCAR3, BCAS2, BCAS3, BCAT1, BCAT2, BCDIN3D, BCL2L1, BCL2L11, BCL2L12, BCL2L13, BCL2L2, BCL3, BCL6B, BCL7B, BCLAF1, BCS1L, BDKRB1, BDNF, BDP1, BECN1, BEST1, BET1L, BFAR, BICD2,
BID, BIN3, BIRC6, BIVM, BLM, BLOC1S1, BLOC1S2, BLOC1S4, BLOC1S5, BLOC1S5-TXNDC5, BLOC1S6, BLTP2, BLZF1, BMAL1, BMS1, BNIP2, BOD1, BOD1L1, BORA, BORCS5, BORCS8, BPGM, BPNT1, BPNT2, BRAF,
BRAP, BRAT1, BRCA1, BRD2, BRD7, BRD8, BRD9, BRF2, BRI3, BRIX1, BROX, BRPF1, BRSK1, BRWD1, BRWD3, BSCL2, BSG, BSPRY, BTAF1, BTBD1, BTBD19, BTBD2, BTBD3, BTD, BTF3,
BTF3L4, BTG1, BTK, BTN2A2, BTRC, BUB3, BUD13, BUD31, BYSL, BZW1, BZW2, C10orf143, C11orf21, C11orf24, C11orf65, C11orf68, C11orf98, C12orf57, C12orf60, C12orf76, C14orf119, C15orf40, C16orf46, C16orf54, C16orf86,
C17orf100, C17orf113, C17orf58, C17orf75, C18orf21, C18orf32, C19orf12, C19orf25, C19orf44, C19orf47, C19orf53, C1D, C1orf116, C1orf122, C1orf159, C1orf174, C1orf52, C1orf74, C1QBP, C1QL1, C22orf23, C22orf46P, C2CD2, C2CD2L, C2CD3,
C2CD4C, C2orf42, C2orf68, C3orf38, C4orf46, C5orf22, C5orf34, C5orf63, C6orf120, C6orf52, C6orf62, C6orf89, C7orf25, C8B, C8orf33, C8orf44, C8orf58, C8orf76, C8orf82, C9orf72, C9orf78, C9orf85, CA1, CA13, CA8,
CAAP1, CAB39L, CABIN1, CACHD1, CACNA1A, CACNA1F, CACNG8, CACTIN, CACYBP, CAGE1, CALB1, CALCOCO1, CALHM4, CALM1, CALM2, CALM3, CALML4, CALR3, CALU, CAMK2N1, CAMKK2, CAMKMT, CAMTA1, CAMTA2, CANT1,
CAP1, CAPG, CAPN10, CAPN14, CAPN15, CAPN3, CAPN9, CAPRIN2, CAPZA1, CAPZA2, CAPZB, CARD10, CARD8, CARF, CARHSP1, CARS1, CARS2, CASK, CASKIN2, CASP3, CASP7, CASP9, CAST, CASTOR2, CASZ1,
CATSPERB, CATSPERD, CATSPERG, CBLB, CBLL1, CBR4, CBX8, CCAR2, CCDC102B, CCDC106, CCDC107, CCDC116, CCDC121, CCDC124, CCDC134, CCDC137, CCDC14, CCDC142, CCDC146, CCDC149, CCDC15, CCDC150, CCDC152, CCDC157, CCDC163,
CCDC167, CCDC174, CCDC191, CCDC22, CCDC25, CCDC28A, CCDC28A-AS1, CCDC30, CCDC38, CCDC39, CCDC47, CCDC51, CCDC57, CCDC61, CCDC71, CCDC74A, CCDC77, CCDC80, CCDC82, CCDC88A, CCDC88B, CCDC88C, CCDC9, CCDC90B, CCDC91,
CCDC93, CCDC97, CCM2, CCN1, CCNB1IP1, CCNC, CCNDBP1, CCNG2, CCNH, CCNI, CCNK, CCNL1, CCNL2, CCNQ, CCNT1, CCNT2, CCNY, CCP110, CCRL2, CCT2, CCT4, CCT5, CCT6B, CCT7, CCZ1,
CCZ1B, CD163L1, CD164, CD2AP, CD2BP2, CD320, CD33, CD46, CD53, CD68, CD70, CDC123, CDC16, CDC20, CDC25C, CDC26, CDC27, CDC37, CDC37L1, CDC40, CDC42BPG, CDC42EP1, CDC42SE1, CDC42SE2, CDC45,
CDC50A, CDCA2, CDCA3, CDCA5, CDCA7, CDCA8, CDH13, CDH23, CDH24, CDIPT, CDK1, CDK10, CDK11A, CDK11B, CDK12, CDK13, CDK17, CDK20, CDK2AP2, CDK5, CDK5RAP1, CDK5RAP2, CDK7, CDK8, CDK9,
CDKL3, CDKN2AIP, CDON, CDPF1, CEACAM21, CEACAM7, CEBPG, CEBPZ, CEBPZOS, CELF1, CELF3, CEMIP2, CENATAC, CENPC, CENPH, CENPL, CENPN, CENPP, CENPQ, CENPT, CENPU, CEP112, CEP126, CEP164, CEP170,
CEP290, CEP41, CEP44, CEP55, CEP57, CEP57L1, CEP63, CEP89, CEP95, CES2, CFAP107, CFAP119, CFAP20, CFAP206, CFAP20DC, CFAP210, CFAP221, CFAP251, CFAP263, CFAP298, CFAP298-TCP10L, CFAP36, CFAP418, CFAP53, CFAP54,
CFAP57, CFAP61, CFAP68, CFAP69, CFAP97D1, CFDP1, CFL1, CFLAR, CGB1, CGB2, CGGBP1, CGNL1, CHAMP1, CHCHD2, CHCHD3, CHCHD4, CHCHD5, CHCT1, CHD1L, CHD2, CHD3, CHD4, CHD7, CHD8, CHEK2,
CHERP, CHFR, CHGB, CHID1, CHIT1, CHKB, CHLSN, CHM, CHMP1A, CHMP2A, CHMP2B, CHMP3, CHMP4B, CHMP5, CHMP7, CHN1, CHORDC1, CHPF, CHPF2, CHRAC1, CHRNB1, CHST10, CHST12, CHSY1, CHTF8,
CHUK, CIAO1, CIAO2A, CIAO2B, CIAPIN1, CIB2, CIC, CINP, CIP2A, CIPC, CIRBP, CIRSR, CIZ1, CKS1B, CKS2, CLASRP, CLCN6, CLDN12, CLDN7, CLEC16A, CLHC1, CLINT1, CLK1, CLK3, CLN5,
CLN8, CLNS1A, CLOCK, CLP1, CLPB, CLPP, CLPTM1, CLPTM1L, CLPX, CLSTN1, CLTA, CLTC, CMC1, CMC2, CMPK2, CMSS1, CMTM3, CMTR2, CNBD2, CNDP2, CNIH1, CNIH2, CNIH3, CNIH4, CNNM3,
CNOT1, CNOT10, CNOT7, CNOT8, CNOT9, CNPPD1, CNPY3, CNPY4, CNST, CNTNAP2, CNTROB, COA1, COA4, COA5, COA6, COASY, COBLL1, COG1, COG3, COG4, COG7, COG8, COL20A1, COLEC11, COLGALT1,
COMMD10, COMMD2, COMMD3, COMMD4, COMMD5, COMMD8, COP1, COPA, COPB2, COPE, COPG2, COPS2, COPS3, COPS4, COPS5, COPS7A, COPS7B, COPS8, COPS9, COQ10A, COQ10B, COQ3, COQ4, COQ6, COQ7,
COQ8A, COQ8B, COQ9, CORO1A, COX10, COX11, COX14, COX15, COX16, COX17, COX4I1, COX5B, COX6A1, COX6B1, COX7A2, COX7A2L, COX7B, COX7B2, COX7C, COX8A, CPAP, CPEB3, CPEB4, CPLANE1, CPLX2,
CPNE2, CPNE5, CPNE7, CPSF1, CPSF2, CPSF3, CPSF4, CPSF6, CPSF7, CPT2, CPTP, CPXM1, CRADD, CRAMP1, CRAT, CREB3, CREB3L4, CREB5, CREBRF, CREBZF, CRELD1, CRELD2, CREM, CRHR1, CRIPAK,
CRIPT, CRISP1, CRK, CRKL, CRLF1, CRNKL1, CRTC2, CRYBG2, CRYZL1, CSAD, CSAG1, CSF1, CSGALNACT2, CSKMT, CSNK1A1, CSNK1D, CSNK1G1, CSNK1G2, CSNK1G3, CSNK2A1, CSNK2A2, CSNK2B, CSPP1, CSRNP2, CSRP1,
CSTF2, CSTF2T, CSTF3, CSTPP1, CTDNEP1, CTDP1, CTH, CTIF, CTNNB1, CTNS, CTR9, CTSO, CTTN, CTTNBP2NL, CTU1, CTXN2, CUEDC1, CUL2, CUL4A, CUL4B, CUL7, CUL9, CUTC, CWC15, CWC22,
CWC25, CWC27, CXCL16, CXorf58, CXorf65, CXXC1, CYB561A3, CYB561D1, CYB561D2, CYB5D1, CYB5R4, CYBA, CYBC1, CYFIP1, CYLD, CYP2E1, CYP3A5, CYP46A1, CYP4V2, CYP4X1, CYP51A1, CYREN, CYRIB, CYSRT1, CYTH1,
CYTH2, CZIB, DAB1, DAGLB, DALRD3, DAO, DAP3, DAPK3, DARS2, DAXX, DAZAP1, DAZAP2, DBF4, DBF4B, DBN1, DBNL, DBR1, DCAF1, DCAF11, DCAF12, DCAF13, DCAF15, DCAF16, DCAF4, DCAF4L2,
DCAF7, DCAKD, DCBLD2, DCLRE1A, DCLRE1B, DCLRE1C, DCP1A, DCPH1, DCTN3, DCTN4, DCTN5, DCUN1D2, DCUN1D3, DCUN1D5, DDA1, DDIAS, DDOST, DDR1, DDX1, DDX11, DDX18, DDX19A, DDX19B, DDX21, DDX23,
DDX24, DDX25, DDX27, DDX39B, DDX42, DDX46, DDX47, DDX49, DDX5, DDX50, DDX51, DDX53, DDX55, DDX56, DDX59, DDX60L, DEAF1, DEDD, DEF8, DEK, DELE1, DENND3, DENND4A, DENND6B, DENR,
DEPDC1B, DEPDC4, DERL1, DERL2, DERPC, DESI1, DESI2, DET1, DFFA, DGAT1, DGCR8, DGKA, DGKD, DGKE, DGKZ, DGUOK, DHCR7, DHFR, DHODH, DHPS, DHRS7B, DHX15, DHX16, DHX30, DHX33,
DHX34, DHX36, DHX38, DHX57, DHX8, DIABLO, DIAPH1, DIAPH3, DIDO1, DIP2A, DIP2B, DIP2C, DIS3, DIS3L2, DKC1, DLEC1, DLG4, DLGAP5, DLL1, DLST, DLX4, DMAC2, DMAC2L, DMAP1, DMTF1,
DMWD, DMXL1, DNAAF19, DNAAF4, DNAAF5, DNAAF8, DNAAF9, DNAH1, DNAH7, DNAH9, DNAI4, DNAJA1, DNAJB1, DNAJB11, DNAJB12, DNAJB14, DNAJB2, DNAJB6, DNAJB9, DNAJC1, DNAJC14, DNAJC16, DNAJC18, DNAJC19, DNAJC2,
DNAJC21, DNAJC24, DNAJC25, DNAJC25-GNG10, DNAJC7, DNAJC9, DNAL4, DNASE1, DNHD1, DNLZ, DNM1, DNM2, DNMT1, DNTTIP1, DNTTIP2, DOCK10, DOCK4, DOCK9, DOHH, DOK2, DOK4, DOLPP1, DPAGT1, DPCD, DPEP1,
DPH2, DPH3, DPH7, DPM1, DPM2, DPM3, DPP3, DPP8, DPP9, DPY19L3, DPY19L4, DR1, DRAP1, DRC12, DRC3, DRC4, DRC9, DRG2, DROSHA, DSCC1, DSE, DSTYK, DTD1, DTWD1, DTX1,
DTYMK, DUS1L, DUS3L, DUSP12, DUSP19, DUSP2, DUSP3, DUSP6, DUSP8, DUT, DXO, DYM, DYNC1I1, DYNC1I2, DYNC2I1, DYNC2I2, DYNLRB2, DYNLT2, DYNLT2B, DYRK1A, DZIP3, E2F3, E2F4, E2F5, E2F6,
E2F8, EAF1, EAPP, EARS2, EBAG9, EBNA1BP2, EBP, ECD, ECE1, ECE2, ECH1, ECHDC1, ECI1, ECPAS, ECSIT, EDC3, EDC4, EDEM1, EDEM3, EDF1, EDRF1, EED, EEF1AKMT3, EEF1AKMT4, EEF1AKMT4-ECE2,
EEF1B2, EEF1D, EEF1G, EEF2, EEF2K, EEFSEC, EFCAB11, EFCAB14, EFCAB6, EFCAB7, EFHB, EFHC1, EFL1, EFTUD2, EGLN2, EGLN3, EHBP1, EHD1, EHD3, EHHADH, EHMT1, EIF1, EIF1AD, EIF1B, EIF2A,
EIF2AK1, EIF2AK3, EIF2AK4, EIF2B1, EIF2B2, EIF2B4, EIF2B5, EIF2D, EIF2S1, EIF2S2, EIF2S3, EIF3D, EIF3E, EIF3F, EIF3G, EIF3H, EIF3I, EIF3K, EIF3L, EIF3M, EIF4A1, EIF4A2, EIF4E2, EIF4EBP1, EIF4EBP2,
EIF4ENIF1, EIF4G1, EIF4G3, EIF5, EIF5A, EIF5A2, EIF5B, EIF6, EIPR1, ELAC1, ELAC2, ELAVL1, ELF1, ELK3, ELK4, ELMOD2, ELOA, ELOC, ELOF1, ELOVL5, ELOVL6, ELP1, ELP2, ELP3, ELP5,
ELP6, EMB, EMC1, EMC3, EMC4, EMC7, EMC8, EME1, EME2, EMG1, EMILIN2, EML2, EML6, ENAH, ENDOV, ENKD1, ENKUR, ENO1, ENO3, ENOX2, ENPP3, ENTPD7, ENTR1, ENY2, EOGT,
EOLA2, EP300, EP400, EPB41L4B, EPC1, EPM2AIP1, EPN1, EPS8, EPS8L2, ERAL1, ERBB2, ERBIN, ERC1, ERCC1, ERCC3, ERCC4, ERCC5, ERCC6L2, ERGIC1, ERGIC3, ERH, ERI1, ERI2, ERICH6, ERLEC1,
ERLIN2, ERMARD, ERN1, ERP44, ERVK3-1, ESCO1, ESR2, ESRP2, ESS2, ESYT1, ETAA1, ETF1, ETFBKMT, ETFDH, ETNK1, ETV3, ETV4, EVI2A, EVI5, EVI5L, EXD2, EXD3, EXO1, EXOC1, EXOC2,
EXOC3, EXOC4, EXOC5, EXOC6B, EXOC7, EXOG, EXOSC3, EXOSC4, EXOSC6, EXOSC8, EXT1, EXTL2, EYA3, EZR, F2RL3, F8, FAAP20, FAAP24, FADS2, FAF2, FAM110A, FAM111A, FAM114A2, FAM117A, FAM120AOS,
FAM120B, FAM149B1, FAM156A, FAM168A, FAM174A, FAM181B, FAM185A, FAM187A, FAM193A, FAM193B, FAM204A, FAM218A, FAM220A, FAM222A, FAM222B, FAM227B, FAM228B, FAM234A, FAM32A, FAM3A, FAM50B, FAM76B, FAM78A, FAM78B, FAM81A,
FAM89A, FAM8A1, FAM91A1, FANCC, FANCD2, FANCG, FANCI, FANCL, FANCM, FARP1, FARP2, FARSA, FASTKD1, FASTKD4, FASTKD5, FAXDC2, FBH1, FBN3, FBRS, FBRSL1, FBXL12, FBXL14, FBXL17, FBXL18, FBXL19,
FBXL5, FBXL6, FBXL9P, FBXO22, FBXO24, FBXO25, FBXO27, FBXO28, FBXO31, FBXO33, FBXO34, FBXO36, FBXO38, FBXO45, FBXO46, FBXO5, FBXO8, FBXW11, FBXW2, FBXW7, FBXW8, FBXW9, FCF1, FCGRT, FCHSD2,
FCSK, FDXACB1, FDXR, FEM1A, FEM1B, FEN1, FERMT1, FERMT3, FERRY3, FEZ2, FGF18, FGFR4, FGGY, FHAD1, FHIT, FHL3, FIBP, FICD, FIP1L1, FIRRM, FIS1, FIZ1, FKBP15, FKBP1A, FKBP2,
FKBP3, FKBPL, FKRP, FKSG49, FKSG54, FKSG59, FLAD1, FLOT1, FMC1, FMNL1, FMNL2, FMO4, FMR1NB, FNBP4, FNDC11, FNDC3B, FNIP2, FNTA, FOXA3, FOXJ3, FOXK2, FOXL1, FOXN3, FOXO3, FOXP4,
FOXRED1, FPGS, FRA10AC1, FRAS1, FRG1, FRMD1, FRS2, FRS3, FRYL, FSIP1, FTO, FTSJ3, FUBP3, FUNDC2, FUOM, FUS, FUT6, FUZ, FXR1, FYCO1, FYRD1, FYTTD1, FZD9, FZR1, G2E3,
G3BP1, G3BP2, G6PC3, G6PD, GAB2, GAB4, GABARAPL2, GABPA, GABPB1, GABPB2, GAK, GALK2, GALM, GALNT14, GALNT8, GANAB, GANC, GAPVD1, GAR1, GAREM2, GARRE1, GARS1, GART, GAS1, GATA5,
GATAD1, GATB, GATM, GBA1, GBA2, GCA, GCC1, GCC2, GCDH, GCFC2, GCN1, GCNT4, GDAP1, GDAP2, GDF11, GDF15, GDF9, GDI2, GEMIN2, GEMIN4, GEMIN6, GEMIN7, GEMIN8, GEN1, GET3,
GFI1B, GFM1, GFM2, GFUS, GFY, GGA1, GGCT, GGNBP2, GGPS1, GHDC, GHITM, GID8, GIN1, GIT1, GIT2, GJC3, GLA, GLB1L, GLE1, GLG1, GLI4, GLRA1, GLRX5, GLT8D1, GLYCTK,
GM2A, GMCL1, GMFB, GMFG, GMPPA, GMPR2, GNA12, GNAI2, GNAI3, GNAL, GNAO1, GNB1L, GNB2, GNG4, GNL1, GNL2, GNL3, GNL3L, GNLY, GNPNAT1, GNPTG, GOLGA1, GOLGA3, GOLGA4, GOLGA5,
GOLGA6L7, GOLGB1, GOLIM4, GOLPH3, GON4L, GON7, GOSR1, GOSR2, GPALPP1, GPANK1, GPATCH11, GPATCH2, GPATCH2L, GPATCH3, GPATCH4, GPATCH8, GPBP1L1, GPN1, GPN2, GPR107, GPR108, GPR137, GPR155, GPR158, GPR35,
GPS1, GPS2, GPSM2, GPSM3, GRAMD1A, GRB2, GRHL1, GRM1, GRM7, GRPEL2, GRWD1, GSK3A, GSKIP, GSPT1, GSPT2, GSR, GSTA4, GSTCD, GSTO1, GSTO2, GSTP1, GSTZ1, GTF2A1, GTF2A2, GTF2B,
GTF2E1, GTF2F1, GTF2H1, GTF2H2C, GTF2H3, GTF2H4, GTF2I, GTF2IRD1, GTF3C1, GTF3C3, GTF3C5, GTPBP2, GTPBP3, GTPBP4, GTPBP8, GTSE1, GTSF1, GUCD1, GUK1, GUSB, GXYLT2, GYPA, GYPB, GYPE, GYS1,
H2AC12, H2BC12, H2BC15, H2BC18, H2BC4, H4C1, HABP2, HACL1, HACL2, HARBI1, HARS1, HARS2, HAT1, HAUS2, HAUS4, HAVCR2, HCCS, HCFC1, HCFC1R1, HCLS1, HDAC10, HDAC5, HDAC7, HDAC8, HDDC2,
HDGF, HDGFL2, HDHD2, HEATR1, HEATR5B, HEATR6, HECTD1, HECTD3, HECTD4, HELQ, HEMK1, HERC3, HERC4, HERPUD2, HEXA, HEXIM1, HEXIM2, HGH1, HGS, HIBCH, HIF1AN, HIGD2A, HIGD2B, HIKESHI, HILPDA,
HINFP, HIPK1, HIRA, HIRIP3, HJURP, HJV, HK1, HK2, HKDC1, HLA-DMB, HM13, HMBOX1, HMBS, HMCN1, HMG20A, HMG20B, HMGA1, HMGB1, HMGN1, HMGN2, HMGN4, HMGXB3, HMX3, HNRNPA0, HNRNPAB,
HNRNPC, HNRNPD, HNRNPDL, HNRNPF, HNRNPH2, HNRNPLL, HNRNPM, HNRNPUL1, HOMER1, HOMER2, HOOK2, HOXA3, HPF1, HPS5, HRAS, HS6ST1, HSBP1, HSCB, HSD11B1L, HSD17B10, HSD17B12, HSF1, HSP90B1, HSPA1L, HSPA4,
HSPA5, HSPA6, HSPA8, HSPB6, HSPBAP1, HSPBP1, HSPD1, HSPE1, HSPE1-MOB4, HSPG2, HSPH1, HTATSF1, HTD2, HTR1A, HTR5A, HTRA2, HUS1, HYAL2, HYCC2, HYOU1, HYPK, ICAM1, ICAM4, ICE2, ICMT,
IDH3B, IDI1, IDNK, IDS, IER2, IFI16, IFI27L1, IFI6, IFIH1, IFITM2, IFNGR1, IFRD2, IFT122, IFT20, IFT22, IFT43, IFT46, IFT56, IFT57, IFT74, IFT81, IFTAP, IGBP1, IGF1R, IGF2R,
IGHMBP2, IGLV2-33, IGSF1, IK, IKBKG, IKZF4, IL11RA, IL17RA, IL1R1, IL36RN, IL37, IL4R, IL5, ILF2, ILF3, ILK, IMMP2L, IMMT, IMP4, IMPA1, IMPACT, INCENP, ING1, ING3, ING4,
ING5, INIP, INKA2, INO80, INO80B, INO80B-WBP1, INO80C, INO80E, INPP4A, INPP5A, INPP5F, INPP5K, INSIG2, INTS1, INTS10, INTS11, INTS12, INTS14, INTS2, INTS3, INTS4, INTS5, INTS9, INVS, IP6K1,
IP6K2, IPO13, IPO4, IPO7, IPO8, IPPK, IQANK1, IQCH, IQCK, IQGAP2, IQGAP3, IQSEC3, IRF2BP1, IRF3, IRF7, IRX5, ISG20L2, ISL2, ISLR2, ISY1, ITGA2B, ITGA7, ITGAV, ITGB1, ITGB1BP1,
ITGB2, ITGB3BP, ITK, ITM2B, ITM2C, ITPA, ITPKB, ITPKC, ITPR2, ITPR3, ITPRID2, ITSN1, IVNS1ABP, JADE1, JAGN1, JAK3, JKAMP, JMJD4, JMJD8, JOSD2, JPT1, JRK, JRKL, KAAG1, KANK2,
KANSL1, KANSL3, KARS1, KAT5, KAT6A, KAT6B, KAT7, KAT8, KATNA1, KATNAL2, KATNB1, KATNIP, KBTBD4, KCNA6, KCNAB1, KCNB1, KCNH2, KCNH5, KCNH6, KCNJ11, KCNK1, KCNK12, KCNQ2, KCNQ4, KCTD10,
KCTD15, KCTD16, KCTD18, KCTD2, KCTD3, KCTD5, KCTD9, KDF1, KDM2B, KDM3A, KDM4C, KDM4D, KDM5A, KDM5C, KDM6A, KDM7A, KHDC1, KHDC4, KHDRBS1, KIAA0319L, KIAA0586, KIAA0753, KIAA0825, KIAA1143, KIAA1217,
KIAA1958, KIF14, KIF15, KIF18A, KIF18B, KIF1B, KIF20A, KIF22, KIF23, KIF2A, KIF3B, KIF4A, KIF5C, KIF9, KIFC1, KIN, KLC2, KLF13, KLF6, KLHDC10, KLHDC2, KLHDC3, KLHDC4, KLHL18, KLHL20,
KLHL21, KLHL22, KLHL23, KLHL28, KLHL6, KLRG1, KMT2B, KMT2D, KMT5A, KMT5B, KMT5C, KNG1, KNL1, KNOP1, KNSTRN, KNTC1, KPNA6, KPNB1, KRABD1, KRABD2, KRABD4, KRIT1, KRR1, KRT10, KRT10-AS1,
KRT18, KRT34, KRT8, KRTAP2-3, KRTAP2-4, KRTCAP2, KTI12, KYAT1, KYAT3, L3HYPDH, L3MBTL1, L3MBTL2, LACTB, LACTB2, LAMA1, LAMB1, LAMTOR1, LAMTOR2, LAMTOR3, LAMTOR4, LAMTOR5, LANCL2, LAPTM4B, LARP4, LARP4B,
LARP7, LARS1, LARS2, LAS1L, LASP1, LATS1, LBHD1, LCMT1, LCMT2, LCN6, LCOR, LDAH, LEMD2, LEMD3, LENG1, LENG8, LEPR, LEPROT, LEPROTL1, LETM1, LETMD1, LGALS8, LHFPL4, LHFPL5, LIG1,
LIG4, LIMK1, LIMK2, LIN37, LIN7B, LIN7C, LIPN, LIPT1, LLPH, LMAN2, LMF2, LMLN, LMNA, LMNB2, LMTK2, LMTK3, LNP1, LNX1, LOC102724159, LOC441493, LOC730098, LONP1, LONP2, LONRF3, LPIN1,
LPIN2, LPO, LPXN, LRCH1, LRFN4, LRIF1, LRP10, LRP2BP, LRP3, LRP6, LRRC23, LRRC28, LRRC41, LRRC46, LRRC47, LRRC49, LRRC56, LRRC57, LRRC58, LRRC59, LRRC74B, LRRC8A, LRRFIP2, LRSAM1, LRTOMT,
LRWD1, LSG1, LSM1, LSM10, LSM4, LSM5, LSM8, LSR, LTA4H, LTAP1, LTBP1, LTBP3, LTBP4, LTN1, LTO1, LTV1, LUC7L, LUC7L2, LURAP1, LY96, LYAR, LYPD5, LYPLA2, LYRM1, LYRM4,
LYRM7, LYSET, LYSMD1, LYSMD3, LZIC, LZTFL1, LZTS1, M1AP, M6PR, MACC1, MACF1, MAD1L1, MAD2L1, MAD2L1BP, MADCAM1, MADD, MAEA, MAF1, MAFK, MAG, MAGEA12, MAGEA8, MAGEB1, MAGEB2, MAGED1,
MAGED2, MAGEF1, MAGEH1, MAGI1, MAGOH, MAIP1, MAK16, MALSU1, MAN1A2, MAN1C1, MAN2A2, MAN2C1, MANBAL, MANEAL, MANF, MANSC1, MAP1A, MAP1B, MAP1LC3B, MAP2K1, MAP2K2, MAP2K3, MAP2K5, MAP2K6, MAP3K1,
MAP3K11, MAP3K13, MAP3K7, MAP4K1, MAP4K4, MAP4K5, MAP7, MAP9, MAPDA, MAPK10, MAPK14, MAPK1IP1L, MAPK7, MAPK8IP2, MAPK8IP3, MAPKAP1, MAPRE3, MARCHF2, MARCHF6, MARF1, MARK2, MARK3, MARK4, MARS1, MASP1,
MAST2, MASTL, MAT2B, MATR3, MAU2, MBD1, MBD3L1, MBD4, MBD5, MBTD1, MBTPS1, MBTPS2, MCAM, MCAT, MCEE, MCFD2, MCL1, MCM10, MCM3, MCM3AP, MCM4, MCM5, MCM7, MCM8, MCMBP,
MCOLN3, MCRIP1, MCRIP2, MCRS1, MCTS1, MCUB, MCUR1, MDFI, MDGA1, MDH1, MDH2, MDM4, MDN1, MEA1, MEAK7, MECOM, MED1, MED10, MED11, MED14, MED15, MED16, MED17, MED18, MED19,
MED20, MED22, MED23, MED29, MED31, MED4, MED6, MED7, MED8, MEF2A, MEF2B, MEF2C, MEIS2, MELK, MEMO1, MEN1, METAP2, METTL1, METTL13, METTL14, METTL15, METTL17, METTL18, METTL21A, METTL25B,
METTL26, METTL2A, METTL2B, METTL3, METTL5, METTL6, METTL9, MEX3B, MEX3D, MFAP1, MFAP3, MFAP3L, MFN1, MFNG, MFSD11, MFSD8, MGAT1, MGAT2, MGME1, MGRN1, MGST2, MIB2, MICAL1, MICAL3, MICOS10,
MICOS10-NBL1, MICOS13, MIDN, MIEF1, MIER1, MIF4GD, MIGA1, MIGA2, MIMS1, MINDY1, MINDY2, MINDY3, MINPP1, MIOS, MIPEP, MIS12, MITD1, MITF, MKKS, MKRN1, MKRN2, MKRN3, MLEC, MLF2, MLH1,
MLLT1, MLYCD, MMACHC, MMP26, MMUT, MNAT1, MNX1, MOAP1, MOB3A, MOB4, MOCS3, MOGS, MON1B, MON2, MORC2, MORC3, MORF4L2, MORN1, MORN2, MORN4, MOSMO, MOSPD1, MOSPD3, MPHOSPH10, MPLKIP,
MPND, MPPE1, MPV17, MPV17L2, MPZ, MPZL3, MRAP2, MRAS, MRM1, MRM2, MRNIP, MROH8, MRPL1, MRPL10, MRPL11, MRPL12, MRPL13, MRPL16, MRPL17, MRPL18, MRPL20, MRPL21, MRPL24, MRPL27, MRPL28,
MRPL3, MRPL30, MRPL33, MRPL34, MRPL39, MRPL40, MRPL43, MRPL44, MRPL47, MRPL48, MRPL50, MRPL51, MRPL52, MRPL53, MRPL54, MRPL58, MRPS10, MRPS11, MRPS12, MRPS14, MRPS16, MRPS18A, MRPS18B, MRPS18C, MRPS21,
MRPS22, MRPS23, MRPS26, MRPS31, MRPS33, MRPS34, MRTFA, MRTO4, MSANTD2, MSANTD4, MSH3, MSH6, MSI2, MSL3, MST1, MT2A, MTA2, MTBP, MTERF1, MTERF4, MTF1, MTF2, MTFP1, MTFR1L, MTFR2,
MTG1, MTG2, MTHFD2L, MTHFR, MTHFS, MTHFSD, MTIF2, MTM1, MTMR10, MTMR14, MTMR2, MTMR4, MTMR9, MTNAP1, MTOR, MTPAP, MTPN, MTR, MTRES1, MTRF1, MTRF1L, MTRR, MTSS1, MTTP, MTX1,
MTX2, MTX3, MUL1, MUS81, MVB12A, MX1, MYBBP1A, MYBL1, MYCBP, MYCL, MYD88, MYG1, MYH9, MYL11, MYL12A, MYL12B, MYL5, MYL6, MYL6B, MYNN, MYO18A, MYO19, MYO5C, MYOM2, MZF1,
MZT1, MZT2A, N4BP1, NAA15, NAA20, NAA25, NAA35, NAA38, NAA50, NAA60, NAALADL2, NABP1, NABP2, NACA, NACAD, NADK2, NADSYN1, NAE1, NAF1, NAGK, NAGLU, NAIF1, NAPEPLD, NAPG, NARF,
NARS1, NASP, NAT14, NAT9, NATD1, NAXD, NBL1, NBN, NBPF11, NBPF12, NBPF19, NBPF9, NBR1, NCALD, NCAM1, NCAPD2, NCAPG, NCAPH2, NCBP1, NCBP2, NCBP2AS2, NCDN, NCK2, NCKAP1L, NCKAP5,
NCLN, NCOA2, NCOA7, NCOR1, NCSTN, NDC1, NDE1, NDFIP1, NDFIP2, NDOR1, NDRG4, NDST1, NDST2, NDUFA11, NDUFA12, NDUFA13, NDUFA2, NDUFA3, NDUFAB1, NDUFAF1, NDUFAF7, NDUFAF8, NDUFB3, NDUFB5, NDUFB6,
NDUFB7, NDUFB9, NDUFC1, NDUFC2, NDUFC2-KCTD14, NDUFS1, NDUFS2, NDUFS3, NDUFS7, NDUFS8, NDUFV1, NDUFV2, NDUFV3, NECAB3, NECAP1, NECAP2, NECTIN1, NEDD1, NEDD8, NEDD8-MDP1, NEIL1, NEK10, NEK11, NEK4, NEK6,
NEK8, NEK9, NELFA, NELFB, NELFE, NEMP1, NEMP2, NEU3, NEUROD4, NFASC, NFATC2IP, NFE2L1, NFIA, NFIX, NFKBIB, NFKBIL1, NFS1, NFU1, NFX1, NFXL1, NFYA, NFYC, NGDN, NGLY1, NGRN

Transcription factor: ZBTB40 (zinc finger and BTB domain containing 40)
